# ZBTB18 (zinc finger and BTB domain containing 18)

Organism: Homo sapiens
Source: GTRD 20.06
Method: at least one ChIP-seq meta-cluster of the factor in the promoter, -1000 to +100 bp from the transcription start site

Bound genes (922):
A2M-AS1, ABCE1, ABI2, ABT1, AC005224.1, AC007029.1, AC009113.2, AC010504.1, AC022007.1, AC022146.2, AC026202.2, AC026202.3, AC044849.1, AC067930.1, AC069213.1, AC073508.3, AC079305.1, AC079313.2, AC090844.2, AC100791.2, AC114489.1, AC116025.2, AC135048.3, AC135178.4, AC242842.1,
ACBD4, ACTN3, ACVR1, ADAMTS2, ADAMTS6, ADGRB2, ADNP, ADRA1A, AF129075.2, AFF4, AFF4-DT, AGBL5, AGPAT3, AHCY, AHNAK, AIDA, AKAP1, AKAP1-DT, AKAP10, AKT1, AL050403.2, AL080276.2, AL132857.1, AL138762.1, AL158151.3,
AL161937.1, AL390816.2, AL449423.1, AL513211.1, ALDH1A2, ALOX5, AMDHD1, ANAPC10, ANKRD13A, ANKRD18B, ANKRD49, ANKS1B, ANLN, ANO8, ANXA2R, AP1G1, AP2S1, AP4B1, APAF1, APBA3, APBB2, APC, APTX, ARF6, ARHGAP12,
ARHGAP4, ARHGAP45, ARHGEF10, ARID4B, ARMC8, ARSK, ASGR1, ASPHD1, ATAD3A, ATF3, ATG13, ATG5, ATP10D, ATP2A3, ATP5MF, ATP5MF-PTCD1, ATP6V0A2, ATP8B2, ATXN2, ATXN2-AS, AUTS2, AXL, BBIP1, BBS12, BBS4,
BCAN-AS2, BCDIN3D-AS1, BCL2L13, BDKRB2, BET1, BICRAL, BIRC6, BLACAT1, BLOC1S3, BRCA1, BRMS1, BROX, BRPF1, C11orf65, C14orf93, C19orf38, C1orf116, C1QTNF1, C5AR1, C6orf52, C8G, CA11, CACNA1G, CAND2, CARHSP1,
CARHSP1-DT, CAV2-DT, CBLN3, CBX5, CBX7, CCDC159, CCDC33, CCDC34, CCDC38, CCDC77, CCDC87, CCDC88A, CCNL1, CCS, CCSAP, CCT4, CCT8, CD9, CDADC1, CDCA5, CDH13-AS2, CDIPT, CDIPTOSP, CDK5R2, CDKN1A,
CDKN2A, CDKN2B-AS1, CENATAC, CENPT, CEP170B, CERT1, CFAP298, CFAP298-TCP10L, CFAP96, CHAC1, CHCHD2P1, CHCT1, CHEK2, CHMP4B, CHMP4C, CHST11, CIC, CIROP, CNIH3, CNIH3-AS2, CNOT10, COL16A1, COL7A1, COMMD1, COPS4,
COQ8B, COX16, COXFA4, CPNE8, CRABP2, CREBL2, CRKL, CRTC2, CRYBG1, CTTNBP2, CWC25, CWC27, CYGB, DALRD3, DAXX, DCLRE1B, DCUN1D3, DDHD1, DDIT4, DDX11, DDX11-AS1, DDX51, DDX54, DEDD, DEF8,
DENND1B, DENND4B, DHRS3, DHRS4-AS1, DHX30, DIRC3, DLC1, DLEU2, DLL3, DMKN, DNAI3, DNAJB2, DNAJC17, DNAJC25, DNAJC25-GNG10, DNM3, DNMT1, DRG2, DTD1, DUSP14, DXO, DYNLRB1, EDEM1, EFCAB7, EIF3H,
EMC4, EMC7, ENPP3, ENSG00000004866, ENSG00000112541, ENSG00000116957, ENSG00000151067, ENSG00000156273, ENSG00000158747, ENSG00000171570, ENSG00000184220, ENSG00000186184, ENSG00000186369, ENSG00000196295, ENSG00000206120, ENSG00000215156, ENSG00000215158, ENSG00000223635, ENSG00000223804, ENSG00000224786, ENSG00000227946, ENSG00000228144, ENSG00000228175, ENSG00000230021, ENSG00000230570,
ENSG00000233225, ENSG00000235189, ENSG00000237601, ENSG00000238045, ENSG00000247324, ENSG00000248275, ENSG00000251537, ENSG00000255121, ENSG00000257155, ENSG00000258691, ENSG00000258728, ENSG00000259348, ENSG00000259712, ENSG00000261595, ENSG00000263963, ENSG00000267477, ENSG00000267986, ENSG00000271857, ENSG00000272081, ENSG00000272086, ENSG00000272277, ENSG00000272476, ENSG00000272677, ENSG00000274322, ENSG00000274430,
ENSG00000276784, ENSG00000277496, ENSG00000277602, ENSG00000278050, ENSG00000278144, ENSG00000279283, ENSG00000279491, ENSG00000280129, ENSG00000280426, ENSG00000281126, ENSG00000281348, ENSG00000282501, ENSG00000283253, ENSG00000283352, ENTPD1-AS1, EPB41L3, EPCIP-AS1, EPHB4, EPOR, ERCC1, ERCC5, ERI2, F3, F8, FABP3,
FBXL15, FBXW5, FBXW7, FBXW9, FCHO2, FDXR, FGF12, FGFR1, FIGN, FKBP1A, FOXN2, FOXP2, FRMD4B, FTH1, FTO, FUNDC2, GAD1, GALT, GAMT, GAN, GARS1, GBA1, GCC2, GCHFR, GCNT1,
GCNT2, GDAP2, GFRA3, GGNBP2, GGPS1, GINS3, GLA, GLB1L, GLI3, GLRX3, GLT8D2, GNL1, GORASP1, GPAM, GPBP1, GPBP1L1, GPI, GPR12, GPR180, GPRC5A, GREM2, GSTZ1, GTF3C2, GTF3C2-AS2, GTPBP3,
H3P32, HARBI1, HCFC2, HCG25, HCG9, HDAC6, HDGF, HERC5, HIGD2B, HJV, HM13-AS1, HMG20A, HMGN3, HNRNPD, HNRNPH2, HNRNPH3, HNRNPL, HNRNPLL, HOOK2, HOXD11, HOXD8, HP1BP3, HS3ST3B1, HSBP1, HSCB,
HSD11B1L, HSF2BP, IDH1, IFFO2, IFT56, IFT70B, IKBIP, INKA1, INTS6, INTS6-AS1, IQGAP2, ITGA5, ITGB3BP, JAKMIP2, JPX, KCNA5, KCNJ2-AS1, KCNMA1, KCNS3, KDM4B, KDM5A, KDM8, KEAP1, KICS2, KLF13,
KLHDC4, KLHL12, KPNA6, KRABD2, KXD1, L3MBTL1, LASP1, LBX1, LDAH, LDHB, LETM1, LHX6, LIG1, LINC00355, LINC00602, LINC00680, LINC00869, LINC01145, LINC01227, LINC01275, LINC01775, LINC01844, LINC02593, LINC02614, LINC02846,
LINC02980, LINC02985, LINC03146, LMAN2, LMNTD1, LNCATV, LNX2, LOC105376892, LOC124902629, LOXL1, LOXL1-AS1, LRPPRC, LRR1, LRRC1, LRRC37A5P, LRRC40, LRRC8C-DT, LSM3, LSM5, LTBP4, LY6K, LYRM1, MAFA, MAN2A2, MAP2K4,
MAP3K11, MAP3K8, MAP7D1, MAPK14, MAPK8, MAPKAPK5, MAPKAPK5-AS1, MARF1, MATCAP2, MBIP, MCC, MCCC2, MCTP1, MDM2, MED23, MED27, MED9, MEGF10, MET, METTL15, MEX3B, MGAT4A, MGAT4B, MIA3, MICALL1,
MICOS13, MIR1284, MIR191, MIR22HG, MIR3190, MIR425, MIR4453HG, MIR4674, MIR4727, MIR5695, MLST8, MMADHC, MMP25, MORF4L1, MPG, MPP1, MPST, MRPL20, MRPL34, MRPL38, MRPL4, MRPL54, MRPS15, MRRF, MT-CYB,
MT-ND4, MT-ND6, MT-TA, MT-TC, MT-TE, MT-TN, MT-TT, MT-TY, MTCO3P12, MTND5P11, MTUS1, MTUS1-DT, MXD3, MYH9, MYO1C, MYOM1, NAGLU, NALT1, NAPRT, NAT10, NBPF12, NBR2, NCAM1, NCAM1-AS2, NCKAP5L,
NCOR2, NDE1, NDST1, NDUFAF3, NDUFAF6, NDUFB7, NDUFV3, NEAT1, NEK2, NEO1, NEURL1, NEUROG3, NFATC4, NFE2L2, NFX1, NIBAN3, NID2, NKAIN2, NKAPP1, NOC4L, NOL10, NOLC1, NOTCH1, NPLOC4, NR2C1,
NRM, NSG2, NSMCE2, NTN3, NTRK2, NUBPL, NUCKS1, NUP133, NUP153, NUP214, NXPH3, OGDH, OGG1, ORC3, ORC6, ORMDL3, OST4, PARL, PARN, PARP8, PAXBP1, PCNP, PCNX3, PCNX4, PCNX4-DT,
PCOLCE, PCSK6, PCSK6-AS1, PCYOX1, PDCD10, PDE5A, PEAK1, PEDS1, PEDS1-UBE2V1, PELP1, PELP1-DT, PFKFB3-AS1, PGBD4, PGD, PHAX, PHB1, PHF21A, PHKA2, PIAS1, PIAS3, PIGL, PIKFYVE, PIP4P1, PIP4P2, PISD,
PITX3, PKN2, PLA2G15, PLAUR, PLD1, PLEKHG2, PLEKHH1, PLSCR1, POLK, POLR2K, POLR3G, POMT2, POP4, PPCS, PPM1J, PPM1K, PPM1K-DT, PPOX, PPP1R37, PPP2R5C, PRDM10, PRDM2, PRDM4, PRIM2, PRKAA1,
PRKCB, PRMT9, PRPSAP2, PRR3, PRTG, PSD, PSD3, PSD4, PSMB1, PSMC3, PSMD3, PSMG1, PSMG4, PTBP1, PTCD1, PTPN1, PTPN6, PTPRD, PTPRD-DT, PTPRF, PXDN, RAB1B, RAB34, RAB4B, RABAC1,
RABGAP1L, RABGAP1L-DT, RAD18, RAD54L, RANBP1, RANBP2, RANBP9, RARS2, RBL1, RBM18, RBM34, RCAN1, RCC2, RCOR2, RECQL5, REXO2, REXO5, RFC1, RGS9, RHBDF1, RIPK1, RN7SKP11, RN7SL832P, RND3, RNF43,
RNH1, RNU6-2, RNVU1-2, RNVU1-23, RNVU1-27, RPA3, RPGRIP1L, RPL27, RPL36, RPL36AL, RPRD1B, RPS15A, RPS19, RPS29, RPSAP31, RPUSD2, RRBP1, RRP1B, RSRP1, RUNDC3A, RUNX2, S100A2, S100PBP, S1PR2, SARAF,
SAT2, SCP2, SDE2, SEC22B, SEC31A, SEC63, SEMA6A, SEPTIN9, SERPINI1, SERTAD2, SERTAD3, SERTAD3-AS1, SETD1A, SEZ6L2, SGK3, SHBG, SHOC2, SIRT6, SIX5, SKA1, SKIC3, SLC25A30, SLC25A51, SLC27A3, SLC35D1,
SLC38A1, SLC39A8, SLC43A2, SLC60A1, SLCO3A1, SLF2, SMAP1, SMARCE1, SNAI2, SNF8, SNORA80D, SNRNP35, SNW1, SNX18, SOCS3-DT, SON, SP7, SPCS1, SPG11, SPOCK2, SPRED2, SPRY4, SPRYD4, SREBF2, SREK1IP1,
SRRT, SRSF11, SSBP2, ST8SIA1, STAT1, STEAP1, STK16, STKLD1, STON2, STOX2, STRA6, STX11, STXBP6, SUCO, SULF2, SUSD4, SV2A, SVOP, SYCE2, TACR1, TAF11, TAF5L, TAMALIN, TARS2, TATDN2,
TBC1D16, TBCC, TBL3, TBP, TCF12, TEDC2-AS1, TFAP4, TGFB1, TGFB3, TGFBR2, TGIF1, TIMM50, TLE6, TLK2, TMBIM4, TMCC3, TMED1, TMEM123, TMEM134, TMEM14C, TMEM200C, TMEM250, TMEM259, TMEM45A, TMEM69,
TMEM91, TMTC1, TNC, TNFRSF19, TOMM40, TOMM6, TP53I13, TPK1, TPM4, TRAFD1, TRAPPC3, TRAPPC6A, TRGV7, TRIM47, TRIM52, TRIM56, TRIM62, TRMT2A, TRMT61B, TRPC1, TRPV2, TSC22D1, TSC22D4, TSKU, TSKU-AS1,
TSPAN13, TSPAN9, TST, TTC21A, TTC39A, TTC39B, TTI1, TTLL7, TUBG1, TUBG2, TXNL1, TYSND1, U2SURP, U2SURP-AS1, UBA1, UBA52, UBAC2-AS1, UBE2G1, UCP2, UFSP2, UGP2, UNC13D, UQCC6, URB2, USF2,
USP32, USP48, UTP23, VAT1, VEZF1, VGLL3, VGLL4, VPS28, VWA3B, VWC2L, VXN, WASHC5, WBP11, WDR13, WDR20, WDR3, WDR4, WDR7, WDR70, WFDC21P, WHR1, WIZ, WRNIP1, XKR4, YARS1,
YTHDF2, ZBTB1, ZBTB12, ZBTB18, ZBTB25, ZBTB35, ZC3H12C, ZC3H18, ZDHHC13, ZDHHC22, ZDHHC24, ZDHHC9, ZFAND1, ZFPL1, ZFYVE19, ZMIZ2, ZMYND12, ZMYND8, ZNF133, ZNF146, ZNF2, ZNF224, ZNF226, ZNF23, ZNF233,
ZNF26, ZNF280D, ZNF287, ZNF326, ZNF331, ZNF33B, ZNF341-AS1, ZNF37A, ZNF383, ZNF451, ZNF514, ZNF565, ZNF568, ZNF585B, ZNF589, ZNF653, ZNF654, ZNF79, ZNF829, ZSCAN31, ZSWIM9, ZZZ3
